# Hengel-Maroofian-Schols syndrome

Organism: Rattus norvegicus
Source: Alliance of Genome Resources disease annotations
Evidence codes: IEA electronic annotation

A syndrome characterized by infant or early childhood onset, impaired intellectual development with poor or absent speech, pyramidal signs, microcephaly, short stature, and dysmorphic facial features has material basis in homozygous or compound heterozygous mutation in the BCAS3 gene on chromosome 17q23.

Associated genes (1):
- Bcas3 (BCAS3, microtubule associated cell migration factor): implicated via orthology, IEA based on BCAS3 (Hsa), rudhira (Dme)

Identifier: DOID:0070408
Synonyms: HEMARS; neurodevelopmental disorder with spasticity, facial dysmorphism, and brain abnormalities
Parent terms: is a autosomal recessive disease; is a syndrome; is a Neurodevelopmental Disorders; is a Muscle Spasticity; is a Craniofacial Abnormalities
